Transcription factor: HDAC1 (histone deacetylase 1)
Organism: Homo sapiens
Source: TFLink, small- and large-scale evidence (part 2 of 4)

Targets, continued:
TXNRD3, MSR1, CCDC43, FLVCR2, TAX1BP3, HOMER2, NMI, SRPK2, PATL2, MEST, TCEAL8, LRG1, CCAR1, RPS20, DBNL, DIDO1, NCEH1, GOT2, LGI4, PRR9, GOLGA7, KCNJ11, SLFN5, DUSP22, BRPF1,
MTRR, UBE3A, PIGW, KIF26B, CD55, POMGNT2, INSM2, JAG2, KLHL7, NRIP3, BABAM1, CTNNA2, NUDCD3, ZNF441, RALGAPB, EFCAB10, HOXB2, GNS, TAMM41, CCDC102A, ARHGEF1, FBXL2, RNPS1, ZNF613, NDUFV2,
KNDC1, MRTFB, STRADA, NDUFA13, DIS3, DHX33, SLC25A43, COL9A3, SMPDL3B, EZH1, TASOR2, RBKS, CERT1, ZFP30, LYAR, ZNF785, GAB2, ATMIN, THEM4, CDK15, RTF1, TMCC2, PPME1, LAMP1, MPRIP,
KIAA1328, OLA1, HMGXB4, EXO5, NOP16, NT5C, MIEF2, SNUPN, THUMPD3, ZNF585A, MDM4, METTL8, NT5M, MKNK2, COQ8B, POP4, ABAT, KLC2, TIGAR, TGFB2, GSR, TRIP4, RPL12, KRT222, RPL18A,
THOP1, KRTAP10-6, IL9R, TDP1, CCDC157, IQANK1, SAMD3, CNNM3, PPM1H, IGLV3-12, ARID2, ARHGEF6, FXYD6, DHX30, LOC100505841, TMEM131L, DMAC2, ACTN1, CNN1, PSMD13, SPEG, PGM3, CCL27, PRRT3, SPOCD1,
MCTS1, NYAP1, ACTL6B, SCCPDH, PTK7, TAPBP, COX7A2L, SP8, KIF19, PNCK, KTN1, SIRT1, MIF4GD, METTL15, ELAVL1, POMGNT1, PGAP2, PCOLCE2, BBS5, SLC43A2, PCBP3, RPLP1, KCNQ2, TERT, SERPINH1,
C15orf40, ZMAT2, TNFSF13B, NKX3-2, ENSA, NFE2, HGD, YKT6, ISCA1, PIGZ, PPP4R3A, MTHFR, GNG5, JAK1, OMA1, KIF21A, CLDN14, LY6G5C, CPVL, MAPKAPK5, TTL, GARS1, SERP1, ARRDC4, HEPH,
HNRNPM, CCBE1, FNDC4, NFIX, GRK6, C9orf72, NMBR, CCKBR, MTERF3, FAM47E, ZKSCAN2, CLEC3B, NTMT1, KARS1, FAN1, ACOX1, KATNBL1, CHRNB2, FOXD3, POU4F1, NKIRAS1, AP4B1, CLUH, PSMA1, SLC25A36,
RBIS, TUBGCP3, SASS6, ZNF69, UTRN, MTRF1, PRPF4, TNNI3K, SENP2, DCSTAMP, GPR35, ZNF707, ZNF408, MVP, RIBC1, PYGO2, PSMD10, GGPS1, RBFA, SLC25A17, PPP4R4, WDR7, AHDC1, RPL29, CENPX,
KCNJ15, GK, LSM5, P3H3, ALKBH3, LYSMD1, SLC31A1, HPCA, UROS, C11orf24, TRBV12-3, TYW5, IGLV1-47, APOBEC3G, RAB23, GPR55, SPTLC1, PTGR3, RPL35, PRKACB, RNF121, ASCC2, POLM, OGDH, GGA3,
ZNF703, TMEM181, THAP10, FBXW8, P4HTM, CCDC194, CHERP, CDC27, SGMS1, NUPR1, BBS2, PHACTR4, DYNC2H1, HHEX, LDLRAD4, TTC9B, POC1B-GALNT4, IQGAP2, RPL3L, MRPL3, STUM, KCNJ6, GAL3ST1, CYB561D1, ZFAND2B,
RBM3, FCMR, RGS5, R3HCC1, PDHX, SPCS2, PFDN5, NSMF, NCOA3, NCBP2AS2, SUCNR1, RNF168, LPIN3, CCNH, C12orf76, VMA22, ELF4, TMEM205, DAGLA, MDM2, HM13, KICS2, NFRKB, UAP1, WNT3,
FBXW5, DEF8, ST6GALNAC4, KBTBD2, C2orf69, NOL3, TSEN54, UCP3, CCT2, YIPF1, CASC3, BRD2, ADPRM, SPI1, HSCB, SNRPB, EPCAM, MAN2B1, SOD1, MICALL2, MLXIPL, APOBEC3B, NQO2, MET, TSPAN17,
SNX1, HAS3, CEACAM19, QRFP, GMPR, MRPL57, TNPO1, ARMC8, DNAAF3, LASP1, ZMYM3, NXPE3, MIEN1, MLF1, SACK1G, PRPF38A, ATP6V1C2, OTUD4, ZNF628, UNC5A, LUC7L, LRRC45, UBE4B, AKIRIN2, NHLH1,
ARF6, TMEM256, TMED5, REXO5, RADIL, XKRX, TCEA1, ANXA6, HPS3, MTERF1, ZBTB34, CLSTN2, SCNN1A, TSPYL2, BACH1, MPZL3, FNDC1, TRAPPC2L, ZFP1, THADA, PNN, PEBP1, SNRNP200, PLCE1, MRPS22,
HELZ, ZFP62, ZNF776, HYOU1, NFKBIZ, RFX3, NOVA2, FLYWCH1, ABCG2, CCDC25, NAPB, GRM8, ATG16L2, PSMC4, RAD18, CTSH, PAN2, ZNF593, FKBP14, TMC8, FDX2, HIBCH, RPL11, POLE4, DNTTIP1,
SULF1, FOXJ3, PPP1R9B, SLC27A3, EIF1AD, ABCB9, MRPS2, FBXO43, IDS, PRKAG1, SFTPA2, PRKAR2A, PHC3, MERTK, PPP1R3E, PALMD, TACO1, SP4, MRM2, CEPT1, TMTC3, ZBTB35, CYP26A1, RASSF1, MECP2,
IK, MASP1, NDUFC2-KCTD14, SH2D6, SH3GLB1, SMIM10L2A, LSM11, NPPB, NDUFA1, TTPAL, SLAIN2, PIF1, KATNA1, PSMD4, KCNB2, GUSB, EIF3L, APOC3, GZF1, IPO5, PIGU, HDAC6, MED14, VAMP2, ACE,
SLK, GATAD2A, ZNF267, KIF9, IKZF3, GPBAR1, FAAP20, KCNJ10, LAMTOR1, FBXO2, MUS81, FGFR4, BTF3, IGLV3-32, PDXP, RBM34, C6orf52, MIS18BP1, RNF32, RFFL, SLC52A3, ATP1A3, ACTR1B, H2BC9, TRIM45,
ERCC3, PAK1IP1, SEC23IP, LETM2, LUZP1, INPP4B, SLC27A1, TRAPPC4, SAXO5, MAML3, NMD3, RAD51B, TUBB4B, PPCDC, FBXL14, ZNF57, PIAS2, UBE2A, JAZF1, DNAJB5, TEX14, MYBPHL, C15orf61, CCPG1, COPB2,
CIRBP, PAMR1, FES, PRORP, GM2A, PTCH2, ITGAV, ZNF280D, TFG, REEP3, SLC9D1, LRIG3, SLC1A1, LAMTOR4, APOBEC3C, COX15, IFT54, SPP1, OGFOD2, RABEP2, PYGB, SPRY3, TSN, HAGH, ANKRD50,
POLR2G, ZBTB14, COXFA4, ADHFE1, S100A13, FAM204A, FXN, NPW, PRIMPOL, DRC2, SMIM12, ZEB1, PUS7, TMEM140, HSPA12A, SLC25A46, MLH3, CERS6, XPO1, RPL34, SLC17A2, CFAP221, GNE, PSMD12, APLF,
ATP10D, MKRN2, TIMM9, FOXRED1, BLTP3B, CRIPTO, DCPS, PDLIM7, PRELID2, RPL22L1, ZER1, DIPK1A, AP5B1, EXOC3L2, BAP18, EDA, SRA1, GK5, SBF1, KCTD2, SMARCC2, MYPOP, PEX12, UPF1, AUNIP,
P3H1, LMAN1L, SENP5, NRAS, CCDC15, MRAS, GDF11, NOC4L, EEF1E1-BLOC1S5, JADE2, RELT, RINT1, ANKRD10, L3HYPDH, ITGB8, SPAG8, ACTR3, TBP, FHOD1, PLPP5, TNPO2, MSRA, SP140L, SLC49A4, C5orf34,
APPL2, LIX1L, B3GNT8, CFAP276, LAPTM5, ZNF681, FLT3LG, MAP3K8, PRDM11, C16orf95, TP53BP2, PLD3, RAMP3, ZDHHC16, PREP, DHRS3, IQCB1, B3GALT6, NAA10, TTC3, KANK1, ZNF329, KRT38, CELSR2, TFF3,
DCAF7, ANTKMT, RPP25, PSD, EIF4EBP2, BUD31, HSD17B14, DYNLT2, RAB40B, SPATA2L, LLPH, PMPCB, AR, PALB2, GGN, GCN1, GLUD1, HYDIN, ADAM29, MFSD8, LGI3, APBA1, CCND3, CYB5D1, CUTA,
AGO3, DLL3, PTPRN, CCNA2, PGM2, ZNF891, WDR44, EIF1AX, LMNA, PRMT7, ABHD10, MBOAT7, CCDC14, CCL3, UFSP1, KCNH3, CPSF1, MRPL14, SSTR2, CNPPD1, ZNF780B, DNM3, VPS16, EXD1, SYDE2,
P2RX5, SEMA4D, SPECC1, STEAP1B, ZNF181, HEXIM1, BBOF1, PPP1R2, TRMT61A, TFR2, TGFBRAP1, S100A1, LAX1, DPH7, CHD1, PRDM1, TMBIM1, CPEB1, BNIP1, BECN1, COL20A1, SLC7A8, LURAP1, GAB1, PPP4R1,
TRAPPC14, SLC6A9, SNX31, AAR2, GRAMD2B, HBG1, MRPL35, GATM, GRAMD4, MRPL28, PITPNC1, PIH1D1, PEPD, SELENOW, NME1, SMAD7, FAM131A, NOA1, KCNH7, CDC23, CDCA8, NTAN1, GNRH2, GPHRB, PRKDC,
LFNG, MAP3K11, SNX29, SMARCB1, LARS1, IRF9, PPM1D, PORCN, TMEM106C, CSPP1, TIAM1, RASGRP2, CLDN10, CBR4, ULK4, HKDC1, NES, DPAGT1, GRIN1, PIDD1, CDON, CSRP3, MELK, OTUD5, YWHAQ,
ING4, TCAIM, ANKDD1B, ZCCHC2, EDRF1, MTIF2, ATG4D, RNF144A, ATAD3A, PSMA5, REPIN1, DBI, LPCAT3, SPR, TNS3, RUVBL1, TARS1, NDC80, SIN3A, LEAP2, FRS2, APAF1, WDR1, PRR16, VASH2,
MAP3K20, TRAPPC9, SLC17A6, SYTL3, PPP1R1B, GTF2H4, EIF2B1, HNRNPL, HPS6, CMTM4, IAPP, BORCS6, LRRC47, SGSM1, SHANK2, LRRC24, PLCXD2, ZMAT1, MAFF, NFYC, ZFYVE19, CFAP97D2, ULK1, STXBP4, TRGV2,
FZD7, MASP2, FAM86B1, DAD1, IL22RA2, RABL2A, ATP1A1, SKIC3, FKTN, ARHGAP5, ALLC, APOBEC3F, TAF9B, NPIPB2, NUAK2, RAVER1, ETV6, POGLUT1, AMN1, YWHAG, IFT46, NFX1, CHAF1A, DMAC2L, AVL9,
AASS, GYPA, CEP350, BSN, POLR3K, SCN5A, BET1L, ZNF233, SUPT20H, ANKRD52, CHN1, CDS2, FAM219A, C17orf100, TCF24, PFKFB4, DHX34, ZNF394, NEU1, MASTL, VIL1, HOOK1, TESK1, DPYSL4, RRP36,
EPB41L2, PRELID3A, PPIL3, E2F4, APPBP2, POLE2, FADS3, HSD17B4, SLC9B2, DRC9, DGUOK, DEGS1, FANCD2, USP34, ULBP2, PLCL2, NMU, PRKAR1B, ZMYND10, ZNF696, PRSS21, S1PR5, ARHGEF15, POFUT4, UBIAD1,
GALK1, SLC5A6, PKN3, NAGPA, EEF2K, BTC, ABCE1, CACNA1F, C3orf38, ABHD16A, SACK1D, CD2AP, ADIPOR1, CCNL2, RPL8, RECQL4, DMGDH, SELENOH, HNRNPA2B1, PCSK7, GPR153, CCNC, MPHOSPH10, ABRAXAS2, HSD17B6,
FGF18, BMP1, BUB3, ZNF32, NIPAL1, SMARCA4, CD40, ADIPOR2, IRF5, KDM1B, FAM193B, NARS1, ARID3B, DNAH9, COL4A3, AKAP8, TOR1AIP2, MMUT, FBXL5, MTHFSD, GLB1, ALDH1B1, PAFAH1B2, BCOR, NOCT,
ELMOD3, TEC, EMC2, ZBTB25, RABEP1, VPS53, RAB29, NKAP, DNAJA3, TOP3A, EVI5, XPNPEP3, FUT4, ANKRD17, KDELR3, BRCA2, MDP1, FAM114A2, USP35, WDR3, PCDHGA11, SREK1, UQCC4, PAK2, VAV1,
MLF2, HACL1, CFAP68, MPST, TAF3, RPA2, CEP126, OFD1, PIGL, ARFIP2, CSTPP1, CFAP251, UBE2N, GSPT1, RALB, ZNRD2, HPS4, ARMH3, ASIC4, TTC13, MMP11, KCTD20, KIF21B, CLSTN3, MAMDC4,
CLEC2D, NRG2, EMC8, CAGE1, PNP, ADAT1, SMURF2, C7orf25, VPS13A, ARHGAP11A, ZNF614, GOLT1B, MMP28, DYNLRB1, ARVCF, NUDT8, RPH3AL, CFAP54, KLF3, SESN2, PRR14L, DUSP10, TMEM14B, C5orf22, TMEM94,
IL18R1, HDIP1, PCMTD2, RDX, EIF4H, LPIN2, COMMD9, BUD13, FADS2, SCD5, BMI1, GLOD5, CDK2AP2, BIRC2, RAD51AP2, UBE3D, POLR2B, INPPL1, PHLPP2, PRR12, TYW3, ADRA1A, ACRBP, VPS35, FCHO1,
DHCR24, PUS1, IFITM3, FOXL2NB, IRGQ, BMPR2, PEX3, GNAI2, PPA1, YTHDC2, OR2AT4, GTF3C6, PPP1CB, FNIP2, BAG1, SF3B6, IAH1, GTF2H5, SLC25A13, ZYX, UBE2L5, RIMKLB, ALDH5A1, BET1, ZACN,
CSKMT, CHGB, NSFL1C, GMCL1, WDR83OS, POLD3, LRRC8D, NEXN, NBPF12, RPL5, SRRM1, IFI44L, ZNF202, UBE2J1, UBB, PSIP1, ST3GAL2, CCDC126, RETREG2, ASB8, CYBA, CASP6, ANKRD33B, IGSF9, CYSLTR1,
GDF5, RAPH1, RER1, PSMD8, ANKRD49, CLEC4C, DNPH1, CLIC2, KCTD7, ZNF446, ZNF30, CTSF, PTPRF, TMEM87A, MORC2, SARS1, SLC25A1, TXNDC9, TESPA1, HDAC2, NIT1, GSTM4, RTN2, FOXK2, FOXN2,
OGDHL, PITPNM3, ZFP91-CNTF, PPP6C, MEX3C, SAMD9, SNRPN, IVNS1ABP, ST20, CWC25, BUB1, GTF2B, UBE2T, CSMD1, SNRNP35, ATP6V1E1, HSF1, ALG14, WWP2, FMO5, PLIN2, ZNF598, PRKCE, RNMT, DDX47,
LTBP2, P2RY10, TMEM106B, F2R, SNAI1, EIF5, KANTR, JAK3, POLI, MARCHF5, IL17RC, AP3D1, SLAMF6, EMC4, CREB1, RINL, UBFD1, CTSA, MAGOH, MRPS24, AXL, FGFR1OP2, CERS2, ZNF511-PRAP1, PMS1,
SHOX2, ZNF76, FOXA2, SIRAL1, RPL17-C18orf32, MYO18B, PPP1R12B, HS3ST5, SRGAP2B, CHST11, RPL10A, COG7, CKS1B, POMP, GGCX, MYO1F, SLC14A1, PSMD2, RBFOX2, FUT1, TIFA, POLD2, EFNA3, GPI, KLK12,
PCDHB9, SLC43A1, TGFBR1, UBXN8, LSM14B, CA1, SLC2A12, ABCA7, TMTC4, POM121C, RAB3GAP1, ALDH6A1, STK11IP, NLRP6, ZNF583, DLL1, CLOCK, TXNRD2, RABL2B, TMEM267, CSPG4, SNAI2, C1QL1, RNF170, SP1,
MRFAP1L1, ELAPOR1, CSE1L, ING2, ABCD4, ACOX3, C1RL, GPN2, SHH, PIGB, KIFAP3, TCTA, ZSWIM9, BKGD, IFI16, PLRG1, LDAH, FCGR1A, H2BC14, ARID5A, CDKL5, RYBP, PYM1, DERPC, DIS3L,
CGGBP1, TCTN1, EBI3, STRBP, LAMA2, BMAL1, EIF4E2, BMP8A, RNF26, FBXO34, PAK4, LHFPL4, ZNF619, KANSL2, PCDHGA12, NDUFB3, LRRN1, GEMIN4, SNX24, MRPL2, CCND2, CALM3, DZANK1, RFC4, NDUFB5,
SFRP1, LMOD1, FAAP24, IGLV5-45, USH1C, ATAD2B, CCNDBP1, RNF39, CBX3, PUDP, CASK, ZNF710, PCDH9, ZNF599, AGTRAP, DPY19L1, ZNF576, DNAAF5, TGIF2, ZNF217, KIF5A, HABP4, ZNF358, PNISR, MPZL1,
YDJC, CFAP53, MALSU1, MAP3K4, GIPC2, TRPT1, DDX39B, NAXD, RPS26, ORMDL3, LRRC27, TMEM14A, ARMCX6, CLK3, NR6A1, ANO1, CCSER2, GLIS3, CATSPERD, FRAT2, ITGB7, DNASE1, BSDC1, ADGRF2P, CCNB2,
HEMGN, PNPLA7, PRXL2B, GUK1, SH3BP4, FMN1, LY96, ZNF502, FKBP11, PRPF31, AP1G2, UPF2, DCLRE1A, ACY1, SUB1, STXBP5L, S100A16, SYS1, NUDT13, NUP37, EHD1, POLD1, SHBG, AIM2, AP3S1,
MPC2, RPE, HMMR, CD300A, GSAP, LRRC46, PGBD3, FGF21, FBXO22, WASHC2C, ZNF846, ADAM15, ANKEF1, PPDPF, RARS1, SNW1, SLC4A8, ZNF143, COG3, TUBB, KCNH2, PDZD2, BRD8, HDAC1, RPL30,
TYMS, DNAJC16, POR, FAM193A, ZPR1, ANAPC7, CACNA2D4, ZNF839, PAQR8, THTPA, C1QTNF1, HDAC4, PLEKHO2, AMACR, PSMB3, CD48, VWA8, MYL6, NBR1, TRIAP1, SLC23A3, KPNA6, AGL, TEX264, FAM3A,
SEC63, MYG1, RNASEK-C17orf49, PSME1, LARP1B, MYH9, ADAM10, MRTO4, HACD1, MX2, IFT140, CEBPE, TBC1D14, NME7, TIMM23, USP20, ACOT8, EIF4G2, POC5, ZBTB43, HUS1B, LMO4, RPL23A, C7orf57, BPNT2,
ATPSCKMT, SRD5A1, KLK10, CENPL, SEC23A, TRPC7, ERVFRD-1, WNT1, WRN, TBX3, DOCK11, UTS2B, BRICD5, FTSJ1, LIPH, SREBF1, PSME3IP1, SRP9, HNRNPU, SPTBN2, FBXO33, CERK, ABHD18, PRR14, GPALPP1,
FIMP1, ZNF559, XXYLT1, DUSP19, TGFBR3, EXOC1, CTBS, SEMA3C, SMU1, ARL14EP, TMEM255B, DIPK1B, RASD1, RSBN1L, BAZ1B, PSMB9, HNRNPUL2, PIGT, DPYSL2, AURKA, POP1, NIBAN3, GPAA1, MRPS31, FLAD1,
CSNK1D, PRADC1, RPL37A, MTCL2, NRM, CDK9, CASP2, EEIG2, MT-ND4L, ZNF23, IGFBP7, PIERCE2, CHTOP, GSS, POLR3A, ERCC5, TEAD4, UBE3C, RTTN, NDUFV3, ERCC6L, EDIL3, MLH1, PPIL1, RPGRIP1L,
ZNF300, C19orf48P, DPH6, COX6B1, IQUB, EVC2, MUC1, PRKACA, YIPF5, NUCKS1, FAM241A, TXNIP, DHX37, TTC29, PIP5K1C, MIP, PLTP, CPSF7, OSBPL11, ERMN, AHSA2P, TMEM158, GOLPH3, CPLANE2, MTRF1L,
WDR70, CD22, TRIM52, YIPF3, ZSCAN29, NECAP2, TNFSF13, S100A10, VEZT, FAM161B, NCBP3, CMTR2, GTF2A2, NAE1, BRD10, ATP13A3, DOT1L, RBSN, GADD45A, DNAH3, TANK, ZNF620, CHKA, ABHD14B, CENPB,
TIGD3, DHX29, PPP6R1, AFF4, IPO7, DYRK1A, MRPS7, UCP2, E2F8, ASF1A, ACTB, DAP3, GYPB, ANKS1A, DLD, STYK1, PRKAR2B, STAG2, TDH, DMKN, CALHM5, ARRB2, ZNF71, GALNT4, TBC1D24,
ZNF84, TFE3, ZNF691, LATS1, ZHX1, BCL2L2, VAMP7, ANXA11, MED6, BAIAP2L1, PLEKHA5, SLC6A19, KIAA0319L, PIGG, RAN, SERBP1, AFDN, RNF146, RPS29, RAB39A, MAP3K3, CAB39, SYN1, LSM6, FAR2,
GALT, RPL35A, MTARC1, CTNNBL1, YBX2, SENP3, PRKG1, SPATA20, ATP6V1A, IMMT, AKR1C2, MED7, SYCE3, SLC41A2, PHACTR1, IL7R, STX3, PARP12, CDKN2AIP, TXLNA, ACAA2, SLC26A6, ATP2B1, ZNF274, LSM4,
XPR1, VPS26B, FTO, EDA2R, TRAK1, NGLY1, APOL6, PLXDC2, SLC35B3, SLC11A2, SCARB2, HAUS8, IRF1, TMEM39B, LRP1B, IMPDH1, SMG8, TAF8, PFKFB2, HPS1, COG6, HES1, TOR2A, BANF1, PLVAP,
FAM171A1, GPNMB, CFAP92, ABCF3, EGF, SNX13, XK, RBM5, MOSPD1, INVS, MAPK8, TBC1D10A, TUBGCP2, ATRN, LRRC8E, VPS26C, QSER1, TBCK, MCTP1, FEV, DZIP1L, GTF3C4, PNPLA6, TBC1D15, LGALS8,
INPP5F, SFR1, C20orf203, PDIA5, ACKR2, DCHS2, CCDC91, GDF9, PANX2, ZMIZ2, FZR1, ANAPC16, ABCB1, SLC9C2, SRGN, DNAJC30, LRRC23, COG8, ZNF788P, CD274, ZNF92, ECD, DAG1, TUBB3, MAP2K5,
FTSJ3, SBF2, ASB13, LMCD1, NAP1L4, TTK, LIN52, AFF3, ARL11, BTRC, PARK7, CFB, GTF2H2C, RABGAP1L, DNAJC1, MTURN, UTP18, ITGAM, C22orf23, ZNF680, ARHGEF38, TMED4, PEAK3, SYT12, ATP5PO,
RAB11A, MCRIP1, RAB34, GADD45B, MKRN3, OSBPL9, POMT1, TMEM243, ZC3H15, GPR18, PDE1B, ART1, DNM1L, TLR4, CFD, LRP1, CCDC57, PPP2R5A, LRP8, ZNF761, RNF123, SYF2, CALM1, CCZ1, PAXBP1,
DDX46, GRIN3B, PRRC1, REEP5, HACD3, WDR26, SH3BGRL2, APOM, SNX3, COX11, CALCOCO1, SAMD14, CTTNBP2NL, RAB1B, GET1, P2RY1, HDLBP, ARL4A, SLC10A7, TLN2, RHBDF2, OSBPL2, HDGFL3, LYPD6B, SAMD5,
IGHMBP2, STIM2, PNMA8C, MORF4L2, PPP2R5B, LRP3, RPL24, MEF2C, APIP, TIMM50, RNASE1, MFSD11, ADAM19, TTC23L, SFXN4, CELA2B, GPATCH3, INTS9, NDFIP2, C18orf32, MFSD12, DNAJC24, AFP, FKBP4, ST18,
PRDX6, ZCWPW2, DNAJC8, LMF1, UBQLN2, ZNF212, PPP2R1A, ADAT3, PAAT, CLGN, FUBP1, TST, RITA1, TUBAL3, SEPTIN4, HEATR5B, NAA15, URB2, FAXC, CHSY1, YAE1, ATXN7L3B, TMEM154, UXS1, TCAF1,
FSBP, PLAAT5, PBX4, KDM6B, FAM149B1, PEF1, ACP3, ICAM5, MAP3K14, ATP13A4, DEAF1, MINDY3, KPTN, MTNAP1, DNAI3, SEMA5B, DCST2, HMGCS1, CCT7, PPP2R3C, PEX26, GPBP1, SELENOF, TSPAN18, FAM217B,
HMBS, ANKRD27, GALNT11, ZNF507, PPIH, BBS10, SYCN, CNPY2, WDR41, CIITA, LMNTD2, MTA1, TUBA4A, UBA1, FBXO28, AGPAT3, ESYT1, ZNF837, ZNF382, ELP3, TIMM23B, CNOT3, CCDC88A, LRRC37B, ATP6V0B,
PTPRH, HYAL3, EGR3, ALKBH8, CBR1, ERF, ACTR2, EPM2AIP1, PRIM2, C1orf52, SPATA6, SPCS3, ALG2, INTS15, NAT1, NDUFB1, MOCOS, ZNF844, ZNF790, LRRC74B, LYPD4, MAN1A2, BRD3OS, ZNF875, RPS27L,
ZFYVE9, NPTXR, PLBD2, TBC1D19, TOMM20, NDUFS4, USP19, IFFO2, DSCR8, IL12B, ABCA1, MRPL16, ESAM, CFAP206, BAZ2A, GIGYF2, MBIP, LIMA1, GDF1, SLC37A2, LTK, MAP3K13, GAS2L1, RNF213, STX11,
DGKA, RNFT1, RUNDC1, PAOX, EIF4ENIF1, TUBB2B, COX19, ST3GAL4, ZBTB44, LARP1, PSAT1, HOOK2, PELI1, ANKRD13D, HAUS3, MMD, MED29, LUC7L2, LRTOMT, CSNK1A1, ZNF623, SLC6A6, DAO, C11orf71, UCKL1,
CBLN2, CHMP2B, NKPD1, RFPL4B, RALGDS, DNTTIP2, PRMT2, DIRAS2, CAPN8, PLSCR1, CFAP184, ITIH4, FHIP1B, INIP, NRBF2, DDX28, VTCN1, PCNT, SPMAP2L, RALGPS1, PANK2, RNF25, UBE2E1, TAOK2, RGS9BP,
SPINT2, GDPGP1, PI4KB, WDCP, MRPS27, CFAP65, PAK1, CANT1, ESYT2, SLC61A1, PSMC3IP, TMEM200A, C14orf119, ZNF222, RNF166, PNMT, XRCC2, NEURL4, KLF9, CCDC112, PHKG2, OVCA2, DPH2, CFAP45, DELE1,
COL9A2, COQ10A, CDK19, NTRK1, HOMER3, SGK3, LYRM9, MVB12A, RBAK-RBAKDN, MCEMP1, ANK1, MINK1, CLDN4, ACAT2, REL, DGLUCY, ADD3, ATP5F1A, MATN4, TAF2, SLC9B1, PTGES3, SLC25A19, LAMTOR3, MT-CO2,
MZF1, PTDSS2, SH3BP1, ARPC5L, AMBRA1, NCOA6, IFT38, SP110, KAT6A, LAMP3, TATDN2, LRRC36, BAHD1, TLE6, SMIM29, KDELR1, DACT3, CAMTA1, NOP9, ARHGEF25, ACAD8, SLC16A1, HGS, YTHDC1, NCOA5,
CCL24, EML2, PCNP, MBLAC1, SRR, OTUB2, UBE2B, NANP, SHISA4, EIF2B5, SUPT16H, GATAD1, C5orf24, RBM15B, HAUS5, TRAIP, GPSM3, ZNF600, HNRNPA1, HDAC10, PI4KA, PRXL2C, CP, IL5, MRPS21,
HP1BP3, RRS1, PDCD6IP, ZFP82, NPHP3, VRK3, ZBTB37, HMCN1, BFSP1, LIPT1, SYNJ2, ZNF391, MAPKAPK3, SMIM1, TBC1D10C, CAND2, ZNF321P, COX17, SERHL2, ACSM3, DHRS11, KLF5, WDR19, EEF1AKMT1, PIPOX,
LONP2, TBCD, TET1, FANCE, RND1, CCNY, SCAPER, PLPP1, SUZ12, BCAP29, DYNLL1, RHOBTB3, FNDC5, CSAG1, ARHGAP22, FTCDNL1, NANOS3, DUT, GPATCH4, KCNG3, RBFOX3, HNF4A, KCNS3, PTGS2, MECR,
ANKRD36C, SHANK1, MMAB, RNF2, GGACT, TTC5, RAB30, CERS4, RAD54L2, LYPD6, BTNL9, KNTC1, WNT2B, ANKHD1, PRMT3, MRPL13, STAP1, MECOM, NXT1, PPT1, FAXDC2, ADGRE3, TEPSIN, DAGLB, ALKBH7,
FOXM1, ZNF558, IDH3A, UNC79, UPK2, SMUG1, MARCHF9, PBRM1, MAMSTR, SCN3B, RGS20, ZNF486, ZBP1, DET1, NMRK1, EML1, KCNE4, KDM7A, MLPH, ARHGAP33, COL4A2, CENPT, DNAJB8, ZNF581, MGST2,
BCL2L1, TECPR2, GSTK1, PROSER3, TMEM223, INTS12, KCNH8, ZC3H3, ZNF627, UBE2O, TRABD2A, RRP7A, MTF2, HSD17B7, CPNE3, ALAS2, KTI12, TMED2, PROS1, PON1, TMEM74B, RPL38, ANXA4, ADISSP, KMO,
KLK3, ZNF721, TAF6L, CDC25B, EMC9, FAM117A, ALDH3A2, FEZ1, NBEAL1, GIPC1, SLC7A7, NRP2, INPP5J, LRRC37A3, ANAPC5, THOC2, SENP8, TARS2, MTFR2, ZNF101, PRRT2, XPNPEP1, PYURF, BRD9, TMEM44,
TLX1, GPC2, TK1, DEUP1, ZNF75D, DUS1L, PHETA1, RNF141, ASF1B, ATP6V1C1, ZNF74, PHACTR2, SLC35H1, NTN3, IREB2, ZNF470, FYN, LPIN1, ABL2, TBC1D17, SNRNP70, CYB5R5, FNDC11, TOMM34, H2AC21,
YWHAZ, QTGAL, BRIP1, SETD1A, NBEA, PIK3CA, TNRC6B, GNL3, TPP1, TOLLIP, RPRD2, HINFP, MTMR14, DMTN, H2AZ2, STRIP1, PEX16, OPRL1, WDR62, TUFM, TMEM97, PDXDC1, TPRN, ZNF346, SDF2,
DNM1, RSPH3, MBD4, NDUFA12, ATXN7, STK32C, MYCBP2, NLGN2, ONECUT2, HCN3, YAF2, KRT8, C10orf67, AZIN1, PLAGL1, FLNA, MIGA2, NCSTN, FAM76A, SKAP2, DTYMK, MARCHF4, EMD, ACTL6A, PLCG1,
BAK1, ZRANB2, NUP54, CALML4, RASA1, NCOA1, SKIC2, IL17RB, GPR158, TRIOBP, H2BC18, SKIC8, NFE2L1, TRIM58, PIK3R3, DENND2A, MADCAM1, RNF111, SMC5, SH2D3C, NIPSNAP1, ZNF273, SYNGR2, PPP1R14B, DDX3X,
BTBD2, SLC39A14, TRHDE, CNTNAP1, RRAS2, KCNV1, TTLL4, MATN1, PTER, SCG3, GARNL3, GAN, PLD2, KDM6A, LARP7, LAMB3, CREBZF, CCT5, CRTC1, PAK5, ATP5IF1, TMEM138, PYROXD1, NOP53, FASTKD3,
ZNF638, PHB1, MAP2K1, CHMP3, PVALEF, PSMG4, ZC3H7A, MCIDAS, KRABD3, ADGRD1, SMC4, ZNF460, TICRR, DPYSL3, PXDC1, NOX5, ARID5B, FBXL13, PTK2B, TMEM250, INTS14, ITFG2, AKIP1, GRAMD1C, SH3RF3,
MAGT1, NAT9, USP33, SLC60A1, SLC67A1, DIXDC1, CDK11B, TAF9, C10orf53, POU3F2, RPAP1, ZNF66, CILP, INSR, RSPRY1, CASP10, GDPD5, FASTKD2, MNDA, TCF7L2, KCNH5, NFYB, PSENEN, FDPS, ANKRD33,
SGO1, ZBTB45, CDS1, FAU, PRPH, EFNA5, THAP1, TTC39B, ZNF77, HYAL2, MUL1, MTFMT, NFKBID, MGAT1, POGLUT2, SPIN4, RHBDD3, ABTB3, TMEM139, CLN5, SYBU, GIP, RASA4B, RUFY4, GPHRA,
UQCRC2, LTBP3, RELA, WDFY3, COL6A5, TPPP, LRFN4, CAPN9, GATA5, PKP3, LCMT2, ELOC, UBE2K, RTRAF, CNOT6, SNRPG, BPNT1, BCL10, LONRF1, TTC12, SACK1H, NDUFA10, KCMF1, FLCN, IQSEC1,
ZNF398, ZNF160, PRF1, ATP6V1G3, PURB, ARMC5, GPATCH11, CLPX, ANO4, SHLD3, DNAAF1, CNOT6L, GLIS2, STING1, CA2, CIAO1, FOXL2, KLF4, LIN37, PHTF1, IGLV1-51, ZC3H4, JUN, CCN1, ITPR1,
CA11, TMEM14C, UBN1, B9D2, SMARCD2, DOLK, KANSL1L, MAP3K2, SLC38A5, KIF17, S100PBP, RAD23B, RALBP1, ZC3H12C, UNG, MIA3, ASPM, CYRIB, THAP3, TMEM218, PUM3, VPS51, CFAP69, PDCD5, TGS1,
ARPC1A, TAB1, CHAC1, DMBX1, RBM48, DEPDC1, HCFC2, ELANE, HSPA4, EPS8L2, UQCR10, AMER1, TM9SF2, PCYOX1, XPOT, ROM1, UGCG, SAV1, STK11, MSANTD3, PIK3CB, HECW1, ZNF512B, BAG6, FGF7,
ATP5MG, PFAS, MCOLN1, EZH2, IMP3, NCR3, RNF7, NOTCH1, SMAD1, SCO2, NEURL3, ACP2, NAB2, PHLPP1, ZNF665, SHMT2, ARNT, MPV17, NDEL1, ZWILCH, SLC66A3, MSI2, CHST3, SFRP5, TCAP,
FBXL8, PARVB, GFAP, ZBTB2, SLC11A1, ADAM8, CERS5, CBY1, NEMP2, ATAD5, QSOX2, DNAI2, RPUSD4, EI24, LAPTM4B, SEC24A, ELAPOR2, ANO9, BRME1, MDC1, ARHGAP27, SMARCC1, PNO1, CISD2, HDAC5,
SRP54, MRPL54, ZNF527, FOLR1, DGKE, EXOC1L, SAT2, INCA1, SYP, JMJD1C, HTR1A, CD99L2, RSU1, KRTDAP, CSTB, NAV2, SLCO4A1, CEP83, COL19A1, JUP, USP1, SMYD4, ZBTB4, UBE2J2, BCL11A,
GFUS, RPL7L1, WDFY4, SAXO1, REST, SLC38A1, ZNF772, RNF182, REEP2, ARL6, MTO1, VMP1, LENG1, TTC32, HSD17B11, PICALM, RPL26L1, SPC24, SLU7, PRDM2, AHCYL1, THAP12, UPRT, UTP14A, DGAT2,
LYSMD3, RET, UQCRH, INAFM1, ABHD5, UBTD1, DYNLT3, ZSCAN12, CTNNB1, SRBD1, DXO, RBM12B, LIAT1, MAPK9, ABCC10, RPS14, KLHDC7B, APBA3, SKOR1, DCTD, ARMCX5, AP5Z1, TMC7, CARD10, ELOVL5,
LRRN4, NCK2, PLA1A, DPCD, MIS18A, TADA3, PHAF1, ANXA3, CTR9, DNAH2, FASTK, SPTSSA, SERPINB1, APOBEC3H, TSPAN4, RCC1L, CZIB, ME1, MED18, ATP2C1, MANSC1, RNF187, CCDC69, PIGH, C2CD3,
BCDIN3D, KCNA6, MAGI3, GMPPA, MRPL15, DDR2, AXIN2, FAM228B, MRPL32, MTCH2, ARIH2, SAAL1, VDAC1, SDHC, ERV3-1, LOC112694756, LAGE3, IL4I1, GNG10, LDB1, HPRT1, CALCOCO2, INPP5K, TSLIG2, CASZ1,
MOCS2, GLG1, MEGF8, DLGAP3, GPRC5A, SURF2, CDIPT, DPY19L3, ARAP1, MGRN1, AK3, RAB35, C14orf180, CHMP7, PTGFRN, RPS19, MRPL47, CR2, LYST, KLHL23, CD44, PHC2, COA3, WTAP, SUSD3,
SRCAP, ADCY6, SPN, LITAF, EEIG1, NOL7, CACNG2, TAF5L, CLEC11A, DDX17, CXCR4, CYTH2, UBE2F, ISCA2, TLCD3B, AQP7, CLCN6, EMP3, STAT5B, NDUFA7, NT5C1A, FZD2, SCN1B, PLCB2, ZNF484,
XAB2, ACTMAP, DHDDS, WNK1, CTSD, OGA, RAB26, KCNE5, CDHR3, NSMCE2, RILPL2, CCDC148, EXOC7, PIK3C3, PPP6R3, ADA2, ZNF563, NARF, CDC123, VILL, PLPPR3, PATZ1, B3GALNT2, NEIL2, ZBTB7C,
GRK4, CEP44, CCDC85A, SH2B2, RPL36A, HS3ST2, DDIAS, EGR4, SUGCT, GEMIN8, DISP2, INCENP, ZNF784, TXNRD1, TBC1D8, BSCL2, SLC39A1, MBD5, FNDC8, BARD1, DNAH11, IGSF9B, ENY2, NFATC2, RBMX2,
FAM76B, LIPG, PSMB5, PCYOX1L, KIFC3, SLCO1A2, CES3, SLFN12, ZFP90, KCTD8, CNTROB, SLC44A1, DENND4A, FZD8, MEPCE, CREB3, PRX, CEP70, RYK, GPBP1L1, VEGFD, PMEL, SPRY1, MAML2, CDV3,
CUX1, CTU1, EEF1AKMT4, PLK3, LARS2, EEF1B2, BICD1, PKN1, EEFSEC, IQCH, GYPE, ESF1, ZMPSTE24, ANKRD26, SLC16A3, URB1, CPT2, CORO7-PAM16, ARL6IP1, LRMDA, GOLPH3L, KHSRP, CPT1A, APOL2, CYP11A1,
CBL, MFAP4, OCC1, CEP290, MRPL17, PTPN22, SCAF8, FKBP5, DDX56, CDK5, TMC4, ATF6, IFT56, RNF125, ISG20, TPBGL, ZNF862, CSNK2A2, CPNE1, UMAD1, COPB1, EXOSC3, PDHB, NPAT, RDH11,
H2BC17, FUBP3, GID8, CNTRL, PPBP, VPS25, GGNBP2, COQ7, SUCLG2, DDX41, VCPKMT, NEK11, ASB6, NHERF2, TSFM, TRAJ41, MTHFD2, CAPZA1, SLC25A28, TYROBP, TAGAP, NUCB2, DZIP3, B3GALT4, PGBD5,
IFT81, BCAS3, SNAPC2, FAF2, SRRT, TMEM184A, FYCO1, LAPTM4A, TMEM238, IRF7, TSPOAP1, PFDN4, GLUL, CEP135, EPHX2, SLC35D1, CACNA2D1, ZNF419, SEZ6L, ELP2, IL1RAP, NLE1, ZNRF3, ATG101, ATXN10,
CPNE5, RCN3, FAF1, OGFOD3, MKI67, UEVLD, ELAC2, SMOX, SPAST, ZNF488, ZNF396, PKN2, UNC45A, MACROH2A1, LEMD2, COX7B, CAPN5, IL33R, SLC25A53, ROMO1, EFNB2, BRPF3, EFCAB6, ZNF432, SNAPIN,
CREBRF, TREML2, VAPB, CEP85, ACVRL1, KCNG1, HMCES, PTGIR, MFN2, TXNL1, CCNJ, CDCA4, SOHLH2, COMMD7, AEBP2, TMEM260, NOS1AP, SUCO, RND2, ZC3H11A, SUV39H2, PTTG1, KCTD3, BRCC3, RSPH1,
ZFP36L1, PIGQ, DCP2, STXBP5, OGN, NFIA, GINS1, ZNF7, CRYBG2, AKAP7, CCND1, GTF2A1, ZNF100, ZNF121, ITGA9, PISD, FBXO42, PTMS, SCNM1, CAD, OSTC, RAB9A, BMX, ZBTB11, KCTD5,
FBXO11, CXXC5, ARMH4, BTN3A1, TMEM161B, PTS, CREBL2, LEPROTL1, THAP4, UGP2, SOX5, SLC25A4, C1orf116, ZNF557, C5orf15, EIF3E, DNAJC25-GNG10, GPR137C, NBN, SCAF11, PSMB2, MEGF11, ENDOV, ICA1L, BCL9L,
KRT13, LRRC8A, ADCK2, EIF2D, RHBDF1, SLX9, RUSC1, CXCL16, VSIG8, ACTR3B, TREX1, DNAJC3, FOSL2, UNC119B, URGCP-MRPS24, CNIH4, RPL22, ZMYND12, HIF1A, CYP4V2, ETFDH, RIMBP3, OXTR, GPD2, SDK2,
SHOX, SLC35E3, NCOA2, EPS8L1, PPP1R42, ZNF521, CNOT11, GAA, HYLS1, HTT, AGO1, PIMREG, KNSTRN, NEK6, ZDHHC20, GTF3C1, IKBKE, IPO4, DNAAF19, ACSS1, SCARB1, AKR1C1, FEM1A, UBR4, ACTR3C,
RAB2A, SPIRE1, NOC3L, MACC1, PTPN6, THAP6, NDC1, CEP89, ACO1, NTPCR, CCDC28A, E2F6, ZNF136, CYSRT1, RGCC, PEDS1, ZSCAN9, SNRPB2, TMPRSS9, GORAB, TP53I13, DNAH14, RFC1, IQCE, SRPRB,
CTCF, WNT9A, MICAL2, CD46, LBHD1, EPM2A, ARL4D, GSTP1, LZTS2, ZNF518A, RHCE, FRRS1, ERICH1, HS3ST3B1, RABIF, BCL7B, TIGD5, HK1, TATDN1, IGDCC4, PHRF1, ZNF319, MARCKSL1, MICOS10-NBL1, SLC23A2,
DCP1B, EXOSC1, ARSA, SPATS2L, PDCD6, IKZF5, VPS13D, MINDY1, SLC29A4, SOAT1, TUBG1, PEX5, DUXB, TAF11, BNIP3L, LGALS13, DCLRE1B, DOHH, CCDC51, COL6A1, RBM25, PHKA1, CELF5, FCHSD2, ECH1,
SEH1L, PCED1B, TUBB8, LYRM7, ENOX1, BCO2, KIAA0586, AGA, SYNGR3, GSDME, KIF13B, GRM7, LTBR, EXOSC9, MRPL46, UBE2R2, SAR1A, PRTG, ATG2A, NOM1, ZNF519, ADRM1, VPS35L, NAPG, PPIG,
EHBP1L1, CLPP, TAF1D, ATOSA, AP3B1, E2F7, SEMA3D, DEPDC5, HBD, ELOVL2, HSPB1, MYO1D, EHMT1, ZNF207, RGS19, CACUL1, MPPE1, MYL12A, NDRG3, CALB2, FAM107B, TRPM7, PANK3, TTI1, ZKSCAN1,
C2CD2L, TCEAL9, MIOS, TMEM79, ORC6, GSTZ1, CTIF, PLGRKT, RAB22A, SYNRG, SCN9A, GDF2, ZNF530, C2orf68, ZNF615, WWTR1, GFRA2, MEA1, ZNF282, TMEM191C, SLC25A21, ASNS, ISG20L2, MED16, GALE
